# FMR1-IT1

Organism: Homo sapiens
Source: Enrichr library lncHUB lncRNA Co-Expression
Set type: genes whose expression correlates most with the named gene across public RNA-seq samples
Resource: https://amp.pharm.mssm.edu/lnchub/

Genes (100):
NPIPB5, TSSK4, ZNF782, ARL17B, CCDC200, ZNF808, GOLGA6L4, TAS2R13, ZNF169, LCOR, SPDYE2B, CELF1, DMTF1, RBM39, SPDYE16, VPS13A, SREK1, ZNF354B, LRRC37A, N4BP2L2, SMG1, MPHOSPH9, TRMT13, ZNF26, RGL4,
INTS6L, ANKRD61, PROX2, OGT, BRWD3, ZMYM6, NUFIP2, NPIPB9, ATAD5, ATAD2B, TAS2R50, RSKR, ZNF674, SPDYE9, PHIP, ZNF326, RBM33, NPIPB8, FNBP4, OCLM, NFAT5, MYSM1, SPDYE6, RPA4, TAS2R46,
UBN2, NKTR, SPDYE2, ZNF852, ZFC3H1, CEP152, BTAF1, ZNF81, ARL17A, PUS7L, FAM76B, TAS2R4, RNPC3, RBM25, SPDYE1, AGO3, ARL13A, RBM41, C11orf65, RC3H1, DNHD1, NUDT13, CCNL1, HNRNPH1, NPIPB2,
SRSF11, VPS13C, CATSPER2, INO80D, ZNF518A, ZNF700, PNISR, TSSK3, SPDYE5, TYW5, NPIPB6, FMR1, GCNT7, ANKAR, ADAT2, POU5F2, HELZ, ABHD18, HYCC2, TMEM161B, ZNF207, EBLN2, TAS2R20, CARF, ZNF546
